ligand-independent adenylate cyclase-activating G protein-coupled receptor signaling pathway
Sus scrofa, Gene Ontology annotations

A G protein-coupled receptor signaling pathway in which the receptor constitutively activates adenylate cyclase, without binding to an agonist.

Identifier: GO:0038035
Parent terms: is a adenylate cyclase-activating G protein-coupled receptor signaling pathway; is a signal transduction in absence of ligand
Aspect: biological process
Evidence codes: IBA biological aspect of ancestor; IEA electronic annotation

Genes annotated directly (2):
- GPR62 (G protein-coupled receptor 62): involved in, IBA; IEA
- GPR61 (G protein-coupled receptor 61): involved in, IBA; IEA
